Disease: lethal congenital contracture syndrome 3
Species: Rattus norvegicus
Database: Alliance of Genome Resources disease annotations
Description: A lethal congenital contracture syndrome that has material basis in homozygous mutation in the PIP5K1C gene on chromosome 19p13.
Identifier: DOID:0060653
Synonyms: LCCS3; multiple contractural syndrome, Israeli Bedouin type B; multiple contracture syndrome, Israeli Bedouin type B
Parent terms: is a lethal congenital contracture syndrome; is a muscular atrophy; is a Contracture
Evidence codes: IEA electronic annotation

Associated genes (1):
- Pip5k1c (phosphatidylinositol-4-phosphate 5-kinase type 1 gamma): implicated via orthology, IEA based on PIP5K1C (Hsa)
